# snoRNA localization

Organism: Bos taurus
Source: Gene Ontology annotations
Aspect: biological process
Evidence codes: IEA electronic annotation

Any process in which small nucleolar RNA is transported to, or maintained in, a specific location.

Genes annotated directly (2):
- PIH1D1 (PIH1 domain containing 1): involved in, IEA
- NOP58 (NOP58 ribonucleoprotein): involved in, IEA

Identifier: GO:0048254
Synonyms: establishment and maintenance of snoRNA localization; small nucleolar RNA localization; snoRNA localisation
Parent terms: is a RNA localization
